Gait, Scissors
Homo sapiens, DisGeNET, curated associations

UMLS: C0231698
Class: Finding

Associated genes (4):
- L1CAM (L1 cell adhesion molecule): score 0.30; CTD; 1 papers
- SOD1 (superoxide dismutase 1): score 0.30; CTD; 1 papers
- MSL3 (MSL complex subunit 3): score 0.30; CTD; 1 papers
- TTC19 (tetratricopeptide repeat domain 19): score 0.30; CTD; 1 papers
